microRNA set: Esophageal squamous cell carcinoma
Species: Homo sapiens
Database: miEAA, MNDR precursor

microRNAs (105):
hsa-mir-33b, hsa-mir-1470, hsa-mir-202, hsa-mir-200b, hsa-mir-18a, hsa-let-7f-2, hsa-mir-335, hsa-mir-144, hsa-mir-373, hsa-let-7a-2, hsa-mir-372, hsa-mir-503, hsa-mir-27a, hsa-mir-192, hsa-let-7d, hsa-mir-302b, hsa-mir-425, hsa-mir-9-1, hsa-mir-655, hsa-mir-340, hsa-mir-186, hsa-mir-494, hsa-mir-214, hsa-mir-644a, hsa-mir-130b,
hsa-mir-26a-1, hsa-mir-30c-2, hsa-mir-145, hsa-mir-613, hsa-mir-1288, hsa-mir-371a, hsa-mir-518b, hsa-mir-29b-1, hsa-mir-20a, hsa-let-7i, hsa-mir-135a-2, hsa-mir-216a, hsa-mir-630, hsa-mir-21, hsa-mir-133b, hsa-mir-584, hsa-mir-19a, hsa-mir-224, hsa-mir-100, hsa-mir-107, hsa-mir-106a, hsa-mir-31, hsa-mir-185, hsa-mir-194-1, hsa-mir-135b,
hsa-mir-126, hsa-mir-1179, hsa-mir-93, hsa-mir-718, hsa-mir-25, hsa-mir-498, hsa-mir-22, hsa-let-7f-1, hsa-mir-16-1, hsa-mir-765, hsa-mir-181d, hsa-mir-1294, hsa-mir-638, hsa-mir-99a, hsa-mir-34a, hsa-mir-146a, hsa-mir-942, hsa-mir-127, hsa-mir-148a, hsa-mir-150, hsa-mir-216b, hsa-mir-223, hsa-mir-1290, hsa-mir-381, hsa-mir-125a,
hsa-mir-129-1, hsa-let-7g, hsa-let-7c, hsa-mir-29c, hsa-mir-1-1, hsa-mir-135a-1, hsa-mir-210, hsa-mir-195, hsa-mir-548k, hsa-mir-191, hsa-mir-203a, hsa-mir-99b, hsa-mir-17, hsa-mir-622, hsa-mir-26b, hsa-mir-143, hsa-mir-183, hsa-mir-205, hsa-mir-370, hsa-mir-375, hsa-let-7a-3, hsa-mir-98, hsa-mir-106b, hsa-mir-103a-1, hsa-let-7b,
hsa-mir-208a, hsa-mir-495, hsa-let-7a-1, hsa-let-7e, hsa-mir-133a-1
